Organism: Rattus norvegicus
Source: Gene Ontology annotations
Aspect: biological process
Evidence codes: IDA direct assay; IEA electronic annotation; ISO sequence orthology; ISS sequence or structural similarity

Genes annotated directly (8):
- Dapl1 (death associated protein-like 1): acts upstream of or within, ISO
- Akr1c3 (aldo-keto reductase family 1, member C3): involved in, ISO
- Cyp19a1 (cytochrome P450, family 19, subfamily a, polypeptide 1): acts upstream of or within, ISO
- Rdh8 (retinol dehydrogenase 8): involved in, IEA
- Hsd17b3 (hydroxysteroid (17-beta) dehydrogenase 3): involved in, IEA
- Srd5a2 (steroid 5 alpha-reductase 2): involved in, ISS; IEA; ISO
- Inhba (inhibin subunit beta A): acts upstream of or within, ISO
- Hsd17b1 (hydroxysteroid (17-beta) dehydrogenase 1): involved in, IDA PMID:8612487; IEA; ISO

GO term: testosterone biosynthetic process
The chemical reactions and pathways resulting in the formation of testosterone, an androgen having 17beta-hydroxy and 3-oxo groups, together with unsaturation at C-4 C-5.
Identifier: GO:0061370
Parent terms: is a steroid biosynthetic process; is a ketone biosynthetic process; is a olefinic compound biosynthetic process
